mapk13
Homo sapiens, Harmonizome dataset GeneRIF Biological Term Annotations

mitogen-activated protein kinase 13. This gene encodes a member of the mitogen-activated protein (MAP) kinase family. MAP kinases act as an integration point for multiple biochemical signals, and are involved in a wide variety of cellular processes such as proliferation, differentiation, transcription regulation and development. The encoded protein is a p38 MAP kinase and is activated by proinflammatory cytokines and cellular stress. Substrates of the encoded protein include the transcription factor ATF2 and the microtubule dynamics regulator stathmin. Alternatively spliced transcript variants have been observed for this gene. [provided by RefSeq, Jul 2012] (NCBI Entrez Gene Database, 5603)

Set type: biological term
Association: gene-biological term associations from literature-supported statements describing functions of genes
Measurement: association by literature curation

Genes (8):
- GSK3A (glycogen synthase kinase 3 alpha)
- GSK3B (glycogen synthase kinase 3 beta)
- LRRK2 (leucine rich repeat kinase 2)
- MAPK1 (mitogen-activated protein kinase 1)
- MAPK13 (mitogen-activated protein kinase 13)
- MAPK3 (mitogen-activated protein kinase 3)
- MAPT (microtubule associated protein tau)
- PPM1F (protein phosphatase, Mg2+/Mn2+ dependent 1F)
